positive regulation of cardiac muscle myoblast proliferation (GO:0110024)
Homo sapiens, miEAA, GO Annotations indirect mature

microRNAs (222):
hsa-let-7b-5p, hsa-miR-1-3p, hsa-miR-106a-3p, hsa-miR-106a-5p, hsa-miR-106b-5p, hsa-miR-1183, hsa-miR-1200, hsa-miR-1229-3p, hsa-miR-124-3p, hsa-miR-1249-5p, hsa-miR-1253, hsa-miR-128-3p, hsa-miR-1295b-5p, hsa-miR-1297, hsa-miR-1304-3p, hsa-miR-1307-3p, hsa-miR-1321, hsa-miR-135a-5p, hsa-miR-135b-5p, hsa-miR-140-5p, hsa-miR-141-3p, hsa-miR-1468-3p, hsa-miR-146b-5p, hsa-miR-149-3p, hsa-miR-154-5p,
hsa-miR-15a-5p, hsa-miR-17-5p, hsa-miR-181a-5p, hsa-miR-181b-5p, hsa-miR-181c-5p, hsa-miR-1825, hsa-miR-183-5p, hsa-miR-185-5p, hsa-miR-1912-3p, hsa-miR-1915-3p, hsa-miR-192-5p, hsa-miR-196a-5p, hsa-miR-196b-5p, hsa-miR-199a-5p, hsa-miR-199b-5p, hsa-miR-19b-3p, hsa-miR-200a-3p, hsa-miR-200b-3p, hsa-miR-200c-3p, hsa-miR-202-3p, hsa-miR-203a-3p, hsa-miR-204-3p, hsa-miR-204-5p, hsa-miR-2054, hsa-miR-20a-5p,
hsa-miR-20b-5p, hsa-miR-21-5p, hsa-miR-2115-3p, hsa-miR-215-5p, hsa-miR-218-5p, hsa-miR-22-3p, hsa-miR-23c, hsa-miR-24-3p, hsa-miR-25-3p, hsa-miR-302a-3p, hsa-miR-302b-3p, hsa-miR-302b-5p, hsa-miR-302c-3p, hsa-miR-302d-3p, hsa-miR-302d-5p, hsa-miR-302e, hsa-miR-3074-5p, hsa-miR-3150b-3p, hsa-miR-3173-3p, hsa-miR-3175, hsa-miR-3180-5p, hsa-miR-3185, hsa-miR-3189-5p, hsa-miR-32-5p, hsa-miR-331-5p,
hsa-miR-335-5p, hsa-miR-338-3p, hsa-miR-3609, hsa-miR-3620-3p, hsa-miR-363-3p, hsa-miR-367-3p, hsa-miR-372-3p, hsa-miR-373-3p, hsa-miR-374b-5p, hsa-miR-375-3p, hsa-miR-378a-5p, hsa-miR-383-3p, hsa-miR-383-5p, hsa-miR-3927-3p, hsa-miR-425-3p, hsa-miR-4273, hsa-miR-4284, hsa-miR-429, hsa-miR-4293, hsa-miR-4306, hsa-miR-4323, hsa-miR-4324, hsa-miR-4325, hsa-miR-4434, hsa-miR-4510,
hsa-miR-4516, hsa-miR-4520-2-3p, hsa-miR-4520-3p, hsa-miR-4529-3p, hsa-miR-4530, hsa-miR-4531, hsa-miR-4638-5p, hsa-miR-4644, hsa-miR-4684-3p, hsa-miR-4698, hsa-miR-4699-5p, hsa-miR-4716-3p, hsa-miR-4720-3p, hsa-miR-4723-5p, hsa-miR-4726-3p, hsa-miR-4728-5p, hsa-miR-4739, hsa-miR-4756-5p, hsa-miR-4772-3p, hsa-miR-4772-5p, hsa-miR-4784, hsa-miR-4794, hsa-miR-4796-3p, hsa-miR-4800-3p, hsa-miR-4802-3p,
hsa-miR-5001-3p, hsa-miR-519a-3p, hsa-miR-519b-3p, hsa-miR-519c-3p, hsa-miR-519d-3p, hsa-miR-520a-3p, hsa-miR-520b-3p, hsa-miR-520c-3p, hsa-miR-520d-3p, hsa-miR-520e-3p, hsa-miR-526b-3p, hsa-miR-526b-5p, hsa-miR-544b, hsa-miR-548ah-5p, hsa-miR-548aj-5p, hsa-miR-548ao-5p, hsa-miR-548aw, hsa-miR-548ax, hsa-miR-548f-5p, hsa-miR-548g-5p, hsa-miR-548x-5p, hsa-miR-5589-3p, hsa-miR-564, hsa-miR-568, hsa-miR-5693,
hsa-miR-5698, hsa-miR-5701, hsa-miR-5703, hsa-miR-603, hsa-miR-6076, hsa-miR-6077, hsa-miR-6127, hsa-miR-6129, hsa-miR-6130, hsa-miR-6133, hsa-miR-6509-5p, hsa-miR-6511a-3p, hsa-miR-6511b-3p, hsa-miR-6512-3p, hsa-miR-664a-5p, hsa-miR-6720-5p, hsa-miR-6731-5p, hsa-miR-6739-3p, hsa-miR-6741-3p, hsa-miR-6746-5p, hsa-miR-6757-3p, hsa-miR-6758-5p, hsa-miR-6760-5p, hsa-miR-6761-5p, hsa-miR-6764-5p,
hsa-miR-6770-5p, hsa-miR-6771-5p, hsa-miR-6778-3p, hsa-miR-6784-3p, hsa-miR-6785-5p, hsa-miR-6791-3p, hsa-miR-6794-5p, hsa-miR-6797-3p, hsa-miR-6797-5p, hsa-miR-6829-3p, hsa-miR-6831-5p, hsa-miR-6836-3p, hsa-miR-6840-3p, hsa-miR-6849-3p, hsa-miR-6856-5p, hsa-miR-6862-3p, hsa-miR-6865-3p, hsa-miR-6870-5p, hsa-miR-6873-5p, hsa-miR-6883-5p, hsa-miR-6890-3p, hsa-miR-6891-5p, hsa-miR-7-5p, hsa-miR-7111-5p, hsa-miR-7152-5p,
hsa-miR-7156-5p, hsa-miR-744-3p, hsa-miR-765, hsa-miR-7703, hsa-miR-7850-5p, hsa-miR-7977, hsa-miR-8063, hsa-miR-8085, hsa-miR-8485, hsa-miR-889-5p, hsa-miR-891a-3p, hsa-miR-891a-5p, hsa-miR-891b, hsa-miR-892b, hsa-miR-9-5p, hsa-miR-92a-3p, hsa-miR-92b-3p, hsa-miR-93-5p, hsa-miR-942-3p, hsa-miR-943, hsa-miR-944, hsa-miR-98-5p
